Gene set: PMC11702715-media-1.pdf-6-NKL_TEMRA_GLIS2
Species: Homo sapiens
Database: Harmonizome dataset Rummagene Transcription Factor Associations 2026
Study: PMC11702715
Set type: transcription factor
Association: gene-transcription factor associations from automated text-mining of biomedical literature
Measurement: association by text-mining

Genes (10):
- S1PR5 (sphingosine-1-phosphate receptor 5)
- GZMB (granzyme B)
- KLRF1 (killer cell lectin like receptor F1)
- NKG7 (natural killer cell granule protein 7)
- GNLY (granulysin)
- PRF1 (perforin 1)
- KLRD1 (killer cell lectin like receptor D1)
- CD226 (CD226 molecule)
- ZEB2 (zinc finger E-box binding homeobox 2)
- ZNF683 (zinc finger protein 683)
